Organism: Mus musculus
Source: Enrichr library Allen Brain Atlas
Set type: genes expressed above or below the brain average in a brain structure
Resource: http://www.brain-map.org/

Up-regulated or higher (301):
Gsdmd, Fam199x, Gpha2, Dock8, Slc6a16, Higd1a, Blmh, Sit1, Alms1, Rilp, Klhl24, Wnt2b, Cd151, SLCO1B3, Dis3, Dnmt3a, Slc4a8, Pik3cg, Smad6, Fastkd1, Itpr3, Gfus, Tirap, Gsdme, Ttc9c,
Gimap1-gimap5, Mat1a, Asb14, Or13g1, Ghrh, Trpv4, Eci2, N4bp2, KIAA1919, Pcdhb2, Tas1r3, Zcwpw2, Dipk1a, Adamts3, Gpr157, Dscc1, Siglec1, Nipal1, Otoa, Myo1a, Lysmd1, Prrx2, Mcc, Slc44a3, Capn1,
Tmprss5, C11ORF73, C5ORF47, Adam32, Pigz, Gen1, KIAA0430, Mall, Msh2, Atic, Pphln1, Asah2, Pabir2, Khk, Ino80d, Kcna7, Nt5c1b, Lrrc52, TAS2R60, Slc9d1, Cast, Qtrt2, Ccdc68, Ing5, Pkp1,
Comtd1, Cpvl, Parp16, Acbd3, Tsc22d4, Dusp28, Adamts5, Pstpip2, Pax7, Creb3l1, Phox2b, Mc4r, Mrpl10, Exosc1, LOC100505478, Cln8, Gpx2, Aste1, Hoxa2, Cep164, Zfp618, Wdfy4, Pigx, Nfe2l2, C15ORF43,
Slc22a8, CMTM2, Ccdc42, Adam9, Zfp654, Ing1, Cyp2r1, Xpnpep2, Cdkl4, Tacr2, C3ORF20, Hibch, Plcd4, Trim72, Minar1, Nkrf, ZNF444, Ethe1, Hsd17b7, Gpr183, Urb2, Cdx2, Vwa2, Ptgfr, Rassf4,
Cmc1, Aspg, Itgb1bp2, Gem, Gpx5, Anxa2, Nr1h2, Anxa4, Dok4, Siah3, Spata9, G6pc2, Polm, Cavin1, Samd3, Pax8, Lsm3, Tas2r146-ps1, Tnni1, Eif4b, Golt1b, Col4a6, Glud1, Vac14, Mrap2,
Osbpl1a, Agps, R3hdml, Col14a1, Hebp2, Nccrp1, Kcnj14, Gsc, Sdr39u1, Kazald1, Dcun1d4, Slc15a5, Nat9, Utp6, Itgax, Ddt, Coq3, Abca7, Kcnj13, Dmrta1, Slco1c1, Tns1, Rnase11, Pikfyve, Zc3h12c,
Scaper, ZNF519, Fam169a, Gja3, Cables2, Pigo, Aph1a, Kbtbd3, Gbx2, Adam7, Tagln2, Pex14, Slc11a2, Hoxc4, Rpp14, Ube2r2, C9ORF173, Ptpn7, Ankrd16, Trarg1, Mettl15, Lyzl6, Myc, Nod1, Eaf1,
Hmx1, Tyms, TAS2R1, Asb12, Lsp1, Entpd3, Aanat, Mmrn2, Tyw2, Sox5, Timm17a, Acly, Brs3, Glra4, Fam111a, Chrng, Mbnl1, CST9L, Chrnb1, Gtf3a, C8ORF74, Hal, Wdr81, Dnajc25, Lipe,
Dio1, Zfp511, Ttbk2, Evpl, Rnaseh2a, ZNF764, Tigd4, Folr1, ZNF559-ZNF177, Nrl, Tcirg1, Klhl8, Ido1, Pam16, Tsen54, Slc9a8, Dram2, Ikzf4, Krt13, Vsig10l, Ublcp1, Msgn1, Tbx15, Galnt12, Saxo6,
Wnt10b, Gls, Fbxo5, Rarres1, Plekhn1, Gne, Ogg1, Cyp7a1, Klf1, Rbms1, Jak3, Stra6, Tekt5, P2ry2, Engase, Tm2d1, Cep70, Itpr2, Fnta, Sv2c, Cabyr, Spint4, Or51s1, Tbc1d2, Lipt2,
Cblif, B3galt5, Ptprm, Fam161a, Hoxb2, Rab32, Cc2d1b, Snx8, Kcnj1, Fermt3, Mdga2, Bhmt2, Steap4, Tc2n, Acrbp, Trex2, Ghsr, Tmem225, Gpr63, Spast, Pnpla6, Tmem160, Slc13a2, Nr2c2ap, Tpmt,
Zkscan2

Down-regulated or lower (300):
Nell2, Tollip, Eef1b2, Marcksl1, Col18a1, Kcnk10, Apip, Rps21, Ociad2, Pigyl, KIAA1324, Snrnp70, Ncoa3, Ahsa1, Hmg20a, C1ORF95, Rab24, Cog2, Kri1, Vmac, Snx33, Fancl, Mdm4, Enox1, Rin1,
Nlgn3, Ube2h, Atad1, Mast3, Retreg2, Pkm, Tbc1d13, Synpr, Tafa3, Lrrc3b, Tmeff2, Myt1l, Cdh11, Sergef, Slc1a2, Iyd, Esco1, Parp8, Gpr4, Pcsk1, Cdk5r1, Cyc1, Flad1, Kmt5b, Ripor2,
Hnrnpu, Shisa7, Unc79, Slc35f4, Pcmtd2, Btg2, Aqp3, Sh3gl3, Vti1b, Cnot6l, C4ORF29, Clp1, Fxr2, Man1a2, Snai3, Mrps16, Lmtk3, Nectin2, Spats2l, KIAA1467, Grm1, Fbh1, Cyp46a1, Mbd6, Usp4,
Fkbp1a, Fos, Nme7, Cntnap3, Phf14, Smpd4, Nudc, Rnasek, Zbtb2, Nck2, Fbxw4, Acox1, Ap3m2, Adam11, Snai1, Aup1, Senp2, Tagap, Hpcal4, Itm2c, Mn1, C12ORF10, Vps33a, Evc, Ctxn1,
Dcaf7, Rpl11, Herc1, Pcbp4, Sltm, Pank1, Ddah1, Cyp7b1, Tmem119, Pcdhga11, Mcfd2, St6gal1, Kansl1, Chd3, Fermt1, Nedd4l, Nnat, Pum1, Rnase13, Armc5, Ssr3, Nono, Agap2, Hspa2, Dhx30,
Spcs1, Marveld1, Fyn, Myom3, Iffo2, Fubp1, Arfgap3, Rtl6, Kcng3, Sar1a, Tmed7, Arid1b, Hcfc2, Pprc1, Slc4a1ap, Snx15, Gpr146, Chd5, Sulf2, Nucks1, Zmynd11, Tspyl1, Tef, Pcdh1, Fcer2a,
Stat6, Rab6a, Katnal1, Klf4, Adcy4, Macroh2a1, Cdk17, Prrc1, Edc4, Cnot3, Atg13, Prr12, Prr14, Pnma2, Itm2b, Mprip, Rnf114, Tpd52, Adnp2, P4ha1, Cpsf7, Dcaf12, Flrt3, Myo1b, Rasal1,
Sdccag8, Pten, Eef1g, Ftsj3, Spink1, ZNF644, Mettl8, Ubp1, Rgs8, Cpxm2, Senp3, Bex4, Sh3kbp1, Mis12, Llgl2, Astn1, C6ORF62, Cdc42ep2, Kcnf1, Fgf3, Srpx2, Kdm5b, Grip1, Nedd8, Rsbn1,
Tmbim6, Cpne7, Rps15, Crym, Slc16a13, Nxph3, Tubgcp5, Thsd1, Ereg, Zfp207, Il1rapl1, Rbbp7, Npepps, C1qc, Psmg3, Syngap1, Gps1, Gda, Arid3b, Sox2, Dgkg, Trappc9, Pdzd4, Cilk1, Lrrn3,
Wdr26, Scn2a, Slc2a13, Cpne5, Med29, Flcn, Aldh3a2, Rhbdl1, KIAA1598, Foxj2, Oaf, Api5, Syt5, Ncoa5, Rac1, Ift38, Dapk1, Alas1, Nsf, Rflnb, Psmd3, Pdx1, Anapc16, Wdr5, Agbl5,
Elmo2, Fbxo25, Commd3, Stx5a, Stk16, Btbd7, Rgma, Zfand6, Efna2, Tpsg1, Stk32c, Dhx8, Dctn6, Atxn7l1, Pdcd1, Ferry3, Apold1, Rhobtb2, Lrrtm1, Mtmr4, Enoph1, Cyp17a1, Atp11b, Nr2f1, Ctsa,
Gamt, Zfp608, Shmt1, Lztr1, Ilk, Cort, Ccdc28a, Fam20b, Mttp, Trafd1, Ppp1r11, Dpy19l3, Slc13a5, Ptk2, Cnpy4, Cabp5, Ca4, Selenow, Vps52, Dnajc4, Snd1, Osgep, Syt6, Ptprn2, Rps3

Gene set: r7 alar plate
